Phenotype: two cell divisions prior to cell cycle arrest in mitotic G1 phase in response to pheromone
Species: Schizosaccharomyces pombe
Database: PomBase single-locus phenotype annotations
Description: A cellular process phenotype in which the occurrence of cell cycle arrest in response to a pheromone occurs in G1 phase, but begins only after the cells have undergone two rounds of cell division in the presence of the pheromone.
Identifier: FYPO:0004073
Synonyms: two cell divisions prior to cell cycle arrest in mitotic G1 phase during cellular response to pheromone; two cell divisions prior to mitotic cell cycle arrest in G1 phase in response to pheromone; two cell divisions prior to mitotic G1 arrest in response to pheromone; two cell divisions prior to pheromone-induced G1 arrest
Parent terms: is a delayed onset of cell cycle arrest in mitotic G1 phase in response to pheromone

Genes whose perturbation gives this phenotype (1):
- cdc25 (protein tyrosine phosphatase Cdc25): cdc25-22 (amino_acid_mutation, Not assayed or wild type, Other) PMID:9034336
